Pathway: BIOCARTA_HBX_PATHWAY
Species: Rattus norvegicus
Database: MSigDB C2, Enrichment Map gene sets
Note: members projected from human orthologs

Genes (7):
- Sos1 (SOS Ras/Rac guanine nucleotide exchange factor 1)
- Ptk2b (protein tyrosine kinase 2 beta)
- Shc1 (SHC adaptor protein 1)
- Creb1 (cAMP responsive element binding protein 1)
- Lamtor5 (late endosomal/lysosomal adaptor, MAPK and MTOR activator 5)
- Grb2 (growth factor receptor bound protein 2)
- Hras (HRas proto-oncogene, GTPase)
